Disease: oral cavity cancer
Species: Saccharomyces cerevisiae S288C
Database: Alliance of Genome Resources disease annotations
Description: A gastrointestinal system cancer that is located in the oral cavity.
Identifier: DOID:8618
Synonyms: malignant neoplasm of floor of mouth
Parent terms: is a gastrointestinal system cancer; is a Mouth Neoplasms
Child terms with annotated genes: oral cavity carcinoma in situ (1); oral squamous cell carcinoma (27); tongue cancer (4); salivary gland cancer (1)
Evidence codes: IEA electronic annotation

Associated genes (2):
- AAH1 (adenine deaminase): marker via orthology, IEA based on ADA (Hsa)
- GTT2 (glutathione transferase GTT2): implicated via orthology, IEA based on GSTT1 (Hsa)

Further genes annotated to more specific terms (30):
- ALD2 (aldehyde dehydrogenase (NAD(+)) ALD2)
- ALD3 (aldehyde dehydrogenase (NAD(+)) ALD3)
- ALD4 (aldehyde dehydrogenase (NADP(+)) ALD4)
- ALD5 (aldehyde dehydrogenase (NAD(P)(+)) ALD5)
- ALD6 (aldehyde dehydrogenase (NADP(+)) ALD6)
- ARC40 (Arc40p)
- CAC2 (Cac2p)
- CDC73 (Cdc73p)
- EST2 (telomerase reverse transcriptase)
- HTA1 (histone H2A)
- HTA2 (histone H2A)
- MAD3 (Mad3p)
- MCD1 (kleisin alpha)
- MET12 (methylenetetrahydrofolate reductase (NAD(P)H) MET12)
- MET13 (methylenetetrahydrofolate reductase (NAD(P)H) MET13)
- MPH1 (3'-5' DNA helicase)
- MRK1 (putative serine/threonine protein kinase MRK1)
- MUP1 (Mup1p)
- NUF2 (kinetochore-associated Ndc80 complex subunit NUF2)
- PLC1 (phosphatidylinositol phospholipase C)
- RIM11 (serine/threonine protein kinase RIM11)
- TDH1 (glyceraldehyde-3-phosphate dehydrogenase (phosphorylating) TDH1)
- TDH2 (glyceraldehyde-3-phosphate dehydrogenase (phosphorylating) TDH2)
- TDH3 (glyceraldehyde-3-phosphate dehydrogenase (phosphorylating) TDH3)
- TEL1 (DNA-binding protein kinase TEL1)
- TEP1 (putative phosphatidylinositol-3,4,5-trisphosphate 3-phosphatase)
- TSA1 (thioredoxin peroxidase TSA1)
- TSA2 (thioredoxin peroxidase TSA2)
- VMA5 (H(+)-transporting V1 sector ATPase subunit C)
- YUH1 (ubiquitin-specific protease YUH1)
